# Lung_Ju05_40genes

Organism: Homo sapiens
Source: GeneSigDB
Tissue: Lung
Study organism: Human
Platform: affy_HG-U95Av2
Source paper: PMID 16049682, Table31

Table 3 Differentially expressed genes related to WNT pathways  apoptosis  or cell proliferation-identified via microarray analysis   The data shown indicate the relative changes in expression (ñSE) obtained from QRT-PCR analysis. The values are averages of two to four QRT-PCR experiments. Western analysis was used to confirm expression of some of the gene products

Genes (28):
TP53, TGFBI, SFRP1, AXL, CSE1L, PDGFA, FSCN1, EGFR, SERPINF1, MATK, PLAAT4, CDK1, AKR1C3, GPNMB, FANCG, CYCS, MAD2L1, CCNB1, E2F3, IGFBP4, TF, AATF, CITED2, FEN1, API5,
BCL2, MYC, GAS6
